Set: GATA3_MCF-7_hg19_1
Species: Homo sapiens
Database: Harmonizome dataset ENCODE Transcription Factor Binding Site Profiles
Set type: transcription factor binding site profile
Association: gene-transcription factor binding site profile associations by binding of transcription factor near transcription start site of gene in cell line
Measurement: transcription factor DNA-binding by ChIP-seq

Genes (2854):
AAGAB AAK1 AASDH AASDHPPT AASS AATF ABCA12 ABCA5 ABCB10 ABCC11 ABCC5 ABCE1 ABCF2 ABCG2 ABHD11 ABHD17C ABT1 ACAD10 ACAD9 ACADVL ACBD5 ACKR3 ACOT2 ACP1 ACP2
ACP3 ACP6 ACRV1 ACSF3 ACSM6 ACSS1 ACTB ACTL10 ACTR1B ACVR1 ADAM8 ADAMTS12 ADAMTS18 ADAR ADARB1 ADAT2 ADCK1 ADGRE5 ADGRF4 ADGRG6 ADGRV1 ADIPOQ ADO AEBP2 AFAP1
AFF1 AFF4 AGAP3 AGBL5 AGFG2 AGK AGO2 AGPAT3 AGPS AGR2 AGR3 AGXT AHCY AHNAK2 AHR AHSA1 AIF1L AIFM2 AKAP1 AKIRIN2 AKNA ALAD ALAS1 ALDH3A1 ALDH3A2
ALDH4A1 ALDH8A1 ALG10 ALG10B ALG3 ALKBH2 ALMS1 ALOX12B ALOXE3 AMDHD2 AMIGO2 AMOTL1 AMOTL2 ANAPC10 ANAPC2 ANG ANKEF1 ANKH ANKRD1 ANKRD13A ANKRD18A ANKRD2 ANKRD20A9P ANKRD22 ANKRD24
ANKRD28 ANKRD46 ANKRD50 ANKRD65 ANKS1A ANKUB1 ANLN ANP32A ANP32E ANXA3 ANXA6 ANXA9 AP1G1 AP2A2 AP2S1 AP3S1 AP4B1 AP4E1 APBB2 APEX1 APH1B APOA1 APOB APOLD1 APOM
APRT ARF3 ARF5 ARFGAP2 ARHGAP10 ARHGAP12 ARHGAP32 ARHGAP5 ARHGAP5-AS1 ARHGEF1 ARHGEF19 ARHGEF6 ARID1A ARID2 ARID5B ARL14 ARL4A ARL6IP1 ARL6IP5 ARL6IP6 ARL8A ARMC2 ARMC9 ARNT ARPC1B
ARRDC1-AS1 ARRDC3 ARRDC4 ARSD ARSK ARV1 ASAH1 ASF1A ASH1L ASIC3 ASNSD1 ASPA ASPM ASXL1 ATAD2 ATAD2B ATF6 ATF7 ATF7IP ATG12 ATG14 ATG4C ATG9B ATIC ATL1
ATOSA ATOX1 ATP13A3 ATP2A3 ATP5F1C ATP5PB ATP6V0A1 ATP6V0A2 ATP6V0E1 ATP6V1F ATP8A1 ATP8B1 ATP9A ATPSCKMT ATR ATRAID ATXN2L AURKA AURKAIP1 AVIL B3GALT2 B3GALT5-AS1 B3GAT1 B3GNT1 B3GNT3
B3GNT6 B3GNT8 B4GALNT3 B4GALT1 B4GALT3 B4GALT5 BACC1 BAG3 BAG5 BAHCC1 BANF1 BANP BARHL1 BASP1 BASP1-AS1 BATF BATF2 BAZ1A BAZ1B BAZ2B BBOF1 BCAP29 BCCIP BCL11B BCL2L1
BCL2L13 BCL2L2 BCL2L2-PABPN1 BCL3 BCL6 BCL7A BCL7C BCL9L BCRP2 BDKRB2 BDNF-AS BDP1 BEND5 BFSP1 BHLHE40 BIRC5 BIRC6 BLNK BLOC1S6 BMI1 BMP8B BMPR2 BMS1 BNC1 BNIP1
BOD1 BOP1 BORCS8 BORCS8-MEF2B BPIFA4P BRAP BRCA1 BRD3 BRI3BP BRINP3 BRIP1 BRWD1 BRWD1-AS1 BSG BTBD19 BTBD8 BTG1 BTN3A3 BZW1 C10orf67 C11orf16 C11ORF48 C12orf57 C17orf58 C18ORF21
C18orf63 C1orf162 C1orf53 C1orf87 C1QBP C1QTNF6 C1S C2CD5 C2orf76 C4orf46 C5 C5orf24 C5orf63 C6orf120 C6orf141 C8orf33 C8orf76 C9orf43 C9orf72 CA12 CA14 CA2 CABLES1 CACYBP CADPS2
CALCR CALM1 CAMK2G CAMK4 CAMKMT CAP2 CAPN5 CAPN7 CAPN8 CAPRIN2 CAPZB CARINH CARMIL1 CASD1 CASP14 CASP7 CAST CASTOR1 CATSPER3 CATSPERB CAV1 CBLC CBR3 CCDC122 CCDC137
CCDC142 CCDC148 CCDC157 CCDC159 CCDC169 CCDC169-SOHLH2 CCDC174 CCDC180 CCDC43 CCDC6 CCDC78 CCDC83 CCDC85C CCDC88C CCDC97 CCDC9B CCL15 CCM2 CCN2 CCN3 CCN5 CCNA2 CCNB1IP1 CCNC CCND1
CCNF CCNP CCNQ CCPG1 CCSAP CCT4 CCT5 CCT6A2P CD109 CD14 CD177 CD200R1L CD276 CD46 CD52 CD55 CD58 CD63 CD68 CD8A CD9 CDC42EP4 CDC50A CDC50B CDC73
CDCA7L CDH1 CDH10 CDH26 CDHR1 CDK12 CDK17 CDK5RAP1 CDK5RAP2 CDKL1 CDKN1B CDKN2B CDS1 CDT1 CDYL CEACAM19 CEACAM22P CEBPB CELA2A CELF1 CEMP1 CENPA CENPL CENPP CENPU
CEP15 CEP290 CEP89 CEP95 CEP97 CERS4 CES4A CFAP206 CFAP210 CFAP45 CFAP74 CFAP97 CFL2 CFLAR CGA CGN CHD1L CHD6 CHD9 CHML CHMP1A CHN2 CHPF2 CHPT1 CHST15
CIAO1 CIAO2A CIB1 CIB3 CILK1 CIMIP6 CIPC CITED2 CKS1B CLCF1 CLCN4 CLDN22 CLDN24 CLDN4 CLDN5 CLEC12B CLEC2A CLEC4C CLHC1 CLIC3 CLIC4 CLIP1 CLN8 CLPB CLPSL1
CLSTN1 CLTB CLTC CLU CMBL CMPK2 CMSS1 CMTR2 CMYA5 CNKSR1 CNOT11 CNOT2 CNOT6 CNOT8 CNPY1 CNST COA4 COA5 COA8 COBL COBLL1 COG1 COG6 COL5A2 COL6A4P1
COLEC12 COMMD1 COMMD2 COMMD7 COPS4 COQ3 COQ5 COQ8B COX11 COX16 COX18 COX19 COX5A COX7A2 COX7C CPA3 CPOX CPSF1 CRCT1 CREB3 CREB3L1 CREB3L3 CREBRF CREBZF CRH
CRIP1 CRIP2 CRKL CRNDE CRPPA CRYGC CRYZL1 CSDE1 CSF3 CSGALNACT1 CSKMT CSMD3 CSNK1A1 CSRNP1 CST6 CSTB CSTF1 CT62 CTBP2 CTCF CTDSP1 CTF1 CTNNAL1 CTNNB1 CTNS
CTXN3 CUEDC1 CUL2 CUL3 CUL7 CXCL2 CXCL8 CXCL9 CXCR6 CXXC4 CXXC5 CYB561 CYB5D1 CYB5R4 CYBRD1 CYP1A1 CYP1B1 CYP20A1 CYP26A1 CYP27A1 CYP27B1 CYP3A43 CYP4F11 CYP4F3 CYP4F8
CYP51A1 CYRIB CYSRT1 DAB2 DAP3 DAPK2 DARS1 DARS2 DBF4 DBF4B DBI DBR1 DBT DCAF15 DCAF4 DCAF5 DCK DCLK2 DCLRE1B DCP1A DCPH1 DCTN1 DCUN1D3 DCUN1D5 DDIT3
DDIT4 DDOST DDX18 DDX19A DDX20 DDX23 DDX39A DDX39B DDX41 DDX5 DDX54 DDX59 DECR1 DEDD DEK DENND2D DENR DERA DHCR24 DHODH DHRS3 DHRS7 DHRS7B DHX30 DIAPH1
DIDO1 DISP3 DKFZP434A062 DKFZP434J0226 DKK1 DLEU2 DLG4 DLX1 DMAP1 DMBT1 DMPK DMRT2 DMXL1 DNAAF11 DNAAF5 DNAH14 DNAH3 DNAJB12 DNAJC5B DNMBP DNMT1 DOCK11 DOCK9 DOK7 DOP1A
DOP1B DPP9 DPY19L4 DRC4 DRC8 DSCAM-AS1 DSCAML1 DSCR4 DSCR8 DSP DSTN DTD2 DTNA DTNB DTWD1 DUSP1 DUSP14 DUSP2 DUSP5 DUSP6 DYNC2H1 DYNLRB1 DYNLRB2 DYNLT1 DYNLT4
DYSF EBP ECE2 ECH1 ECSIT EDN1 EDN2 EDN3 EEF1A2 EEFSEC EFCAB10 EFCAB14 EFCAB7 EFL1 EFNA1 EFNA3 EFNA4 EHD4 EHF EHMT1 EIF1AD EIF2AK3 EIF2B3 EIF2B5 EIF3B
EIF4B EIF4E EIF5A EIF5B ELAC2 ELAPOR1 ELF3 ELF5 ELMO3 ELMOD2 ELOVL2 ELOVL4 ELOVL5 ELOVL6 ELP2 ELP6 EMP2 ENC1 ENTPD4 ENTPD5 EPB41 EPB41L4A EPB41L4A-AS1 EPB42 EPCIP-AS1
EPHB1 EPM2A EPN1 EPOR EPPK1 EPRS1 EPS15 EPS8 EPS8L2 ERAP2 ERBIN ERC1 ERCC1 ERCC5 ERCC6 ERCC6L2 ERCC6L2-AS1 ERLN ERMP1 ERN1 ERP29 ERVFRD-1 ESCO1 ESF1 ESR1
ESRP1 ESRP2 ESYT1 ESYT3 ETFA ETFDH EVI2A EVPL EVPLL EWSR1 EXOG EZR F13A1 F2RL1 F7 FAAP24 FABP5 FAF1 FAM117B FAM131A FAM151A FAM151B FAM174C FAM184A FAM201A
FAM20B FAM227B FAM234B FAM32A FAM3C FAM43A FAM53B FAM53C FANCI FBL FBP1 FBXL17 FBXL18 FBXO11 FBXO27 FBXO33 FBXO36 FBXO43 FBXO45 FCAR FCHO2 FDFT1 FDX2 FEM1B FER1L4
FERMT2 FFAR2 FGFRL1 FHIP2A FHIP2B FIGN FILIP1L FKBP4 FLACC1 FLCN FLJ12825 FLJ13224 FLJ37201 FLJ42351 FLJ42393 FLOT2 FLVCR1 FLVCR1-DT FMN1 FMO9P FMR1-AS1 FNDC3A FNDC3B FOS FOSL2
FOXA1 FOXJ3 FOXK1 FOXN2 FOXO3 FRA10AC1 FREM2 FRMD6-AS1 FRS2 FRYL FSCN1 FSIP1 FTCDNL1 FUNDC2 FUT4 FUT5 FXR1 FZD2 FZD6 FZR1 G6PC3 GABARAP GABPB1 GABPB1-IT1 GABPB2
GABRR3 GADD45G GALC GALNT12 GALNT3 GALT GAN GANC GARIN2 GARS1 GAS2L1 GAS5 GATA3 GATA6 GATAD2B GBE1 GBP2 GCH1 GCLM GCNT2 GCOM1 GDF15 GDPD3 GDPGP1 GEM
GEMIN4 GEMIN8 GFM1 GGA1 GGA2 GGH GID8 GIPC2 GJA1 GK GK5 GLG1 GLI3 GLIPR1L1 GLRX2 GLUD1 GLYATL1 GMEB1 GMFB GMPPA GNAI3 GNAQ GNB1L GNE GNG10
GNG3 GNL3 GNPNAT1 GOLGA7B GOLT1A GOLT1B GORASP2 GPATCH3 GPBP1 GPD2 GPN2 GPNMB GPR108 GPR156 GPR160 GPR37 GPR39 GPR87 GPRC5A GPRC5C GPSM1 GPSM2 GRAMD1A GRB14 GREB1
GRHL1 GRHL2 GRIK3 GRK4 GRK6 GSE1 GSG1 GSPT1 GSTA4 GSTCD GSTP1 GTF2A1 GTF2B GTF2IRD1 GTF2IRD2B GTF3A GTF3C6 GTPBP8 GTSF1L GUCA2A GUCA2B GUCD1 H1-2 H1-4 H1-5
H2AC12 H2AC15 H2AC16 H2AC17 H2AC20 H2AC21 H2AC4 H2AC6 H2AC8 H2BC12 H2BC15 H2BC17 H2BC21 H2BC4 H2BC5 H2BC8 H3-3B H3C1 H3C10 H3C2 H3C3 H4C1 H4C12 H4C16 H4C2
H4C3 H4C4 H4C5 H4C8 HABP2 HACL2 HADHA HADHB HAGHL HAT1 HAUS5 HAX1 HBP1 HBQ1 HBS1L HCAR1 HCFC1R1 HDAC7 HDGF HDGFL3 HEATR5A HEBP2 HES1 HES5 HEXA
HEXA-AS1 HEXIM1 HEY2 HIBADH HIBCH HILPDA HINT1 HINT3 HIRA HIVEP1 HIVEP2 HLA-DRB6 HMCN1 HMG20B HMGA1P7 HMGA2 HMGB2 HMOX2 HNMT HNRNPD HNRNPK HNRNPL HNRNPUL1 HOOK1 HOPX
HOTAIR HOXB4 HOXC10 HP1BP3 HPD HPN HPRT1 HPS6 HS6ST2 HSD17B11 HSD17B4 HSD3B1 HSF1 HSP90AA1 HSP90AB1 HSPA13 HSPA8 HSPB1 HSPB8 HSPD1 HSPE1 HSPE1-MOB4 HSPH1 HTR5A HUS1
HYAL3 HYAL4 HYCC1 HYOU1 ICAM4 ICAM5 ID2 IDH1 IDI1 IER3 IER5 IFITM10 IFRD1 IFT122 IFT140 IFT43 IGDCC3 IGF1 IGF1R IGFBP3 IGFBP6 IGFL4 IGIP IGSF3 IGSF9
IHH IKBKG IKZF2 IL1RN IL20 IL22RA2 IL24 IL2RB IL38 IL6ST IL9 IL9R IMMP2L IMMT IMP3 INA INF2 ING3 ING5 INHA INKA2 INO80 INSIG1 INSL6 INTS12
IPO4 IQCH IQCK IQGAP2 IRAK1BP1 IREB2 IRF2BP2 IRF2BPL IRS1 ISCA2 ISG20 ITGA2 ITGA3 ITGA8 ITGB2 ITGB3BP ITPKC ITPRID2 ITSN1 ITSN2 IVL IVNS1ABP IWS1 JADE1 JAK2
JARID2 JCAD JKAMP JMJD6 JMJD8 JUNB JUND JUP KAAG1 KANSL3 KAT2B KAT6A KBTBD2 KBTBD3 KBTBD4 KCNB2 KCNE3 KCNG3 KCNG4 KCNJ13 KCNJ15 KCNK1 KCNK15 KCNK2 KCNK9
KCNMB1 KCNN4 KCNS3 KCTD11 KCTD15 KCTD18 KCTD3 KDELR2 KDM1A KDM2A KDM4B KDM5B KDSR KEAP1 KIAA0319 KIAA0825 KIAA0930 KIAA1191 KIAA1549L KIAA1671 KIF12 KIF16B KIF20B KIF26A KIFBP
KIN KL KLC1 KLC2 KLF10 KLF6 KLHDC10 KLHDC2 KLHDC9 KLHL12 KLHL15 KLHL28 KLHL41 KLHL5 KLK13 KLK6 KLLN KLRF2 KMO KMT2A KMT2E KMT5B KMT5C KNOP1 KPNA7
KPNB1 KRAS KRT13 KRT18 KRT19 KRT23 KRT24 KRT3 KRT4 KRT8 KRT80 KRTAP2-1 KRTAP3-1 KRTAP3-2 KRTDAP KTN1 KTN1-AS1 L3HYPDH LACC1 LACTB2 LAD1 LAMB2 LAMC1 LAMP1 LAMP2
LANCL2 LAPTM4B LARP1 LARP1B LARP4 LASP1 LATS1 LCMT1 LCP1 LDAF1 LDHA LDHAL6A LDLRAD1 LEMD3 LEO1 LFNG LGALS3 LGALS8 LHFPL7 LIN7C LINC00111 LINC00112 LINC00184 LINC00189 LINC00222
LINC00242 LINC00309 LINC00323 LINC00339 LINC00469 LINC00479 LINC00482 LINC00511 LINC00862 LINC01465 LINC01555 LINC01558 LINC01588 LINC01599 LINC02389 LINC02817 LINC02908 LINC02913 LINC03033 LIPA LIPM LIPT2 LLGL2 LMBR1L LMCD1
LMNA LMX1B LNPEP LOC100128288 LOC100128361 LOC100129361 LOC100129917 LOC100130264 LOC100130417 LOC100130691 LOC100130880 LOC100131257 LOC100132735 LOC100132781 LOC100288181 LOC100288748 LOC100289230 LOC100289473 LOC100505666 LOC100505795 LOC100505835 LOC100506083 LOC100506207 LOC100506497 LOC100506746
LOC100506804 LOC100506844 LOC100507217 LOC100507557 LOC148709 LOC154449 LOC155060 LOC283299 LOC284080 LOC284344 LOC284632 LOC285627 LOC285629 LOC339807 LOC340074 LOC344967 LOC374443 LOC399715 LOC440600 LOC647323 LOC90246 LPP LPP-AS2 LRATD2 LRBA
LRIG2 LRP10 LRPPRC LRRC1 LRRC23 LRRC24 LRRC37A5P LRRC58 LRRC59 LRRD1 LRRFIP2 LRRTM2 LSM11 LSM14A LSMEM1 LSR LY6E LY6E-DT LY6S-AS1 LYRM1 LYSMD4 LZIC MAB21L3 MAB21L4 MACC1
MACIR MACROD1 MACROD2-AS1 MAD1L1 MAF1 MAGED2 MAK16 MAL2 MALAT1 MAML3 MAN1A1 MAN2A1 MANBA MANEAL MANSC4 MAP1LC3B2 MAP1S MAP3K5 MAP3K8 MAP4K5 MAP7 MAPK10 MAPK13 MAPK1IP1L MARCHF7
MAST4 MAT1A MATCAP1 MATCAP2 MAX MAZ MB MBD4 MBD6 MBLAC1 MBNL1 MBOAT1 MBOAT2 MBOAT7 MC1R MCAT MCCC1 MCCC2 MCEE MCRIP2 MCUR1 MDC1 MDH1 MDH2 MDM2
MDM4 ME1 ME3 MED10 MED12L MED13L MED22 MED23 MED30 MED4 MEIS1 MELTF MEMO1 MESP1 MESP2 MESTIT1 MET METAP1 METAP2 METTL13 METTL17 METTL21A METTL23 METTL9 MFAP3L
MFAP4 MGC72080 MGLL MGP MGST1 MGST2 MGST3 MIAT MICALL2 MICOS10 MICOS10-NBL1 MIDEAS MINDY1 MIOS MIR1224 MIR1251 MIR1284 MIR1293 MIR133B MIR141 MIR1469 MIR149 MIR155 MIR181C MIR181D
MIR200C MIR203A MIR203B MIR205 MIR205HG MIR211 MIR2117 MIR23AHG MIR24-2 MIR27A MIR3122 MIR3131 MIR3141 MIR3143 MIR3148 MIR3150A MIR3150B MIR3178 MIR3180-5 MIR3184 MIR3188 MIR3189 MIR3193 MIR324 MIR326
MIR345 MIR3614 MIR3646 MIR3654 MIR365A MIR365B MIR3664 MIR3684 MIR375 MIR3912 MIR3935 MIR3936HG MIR423 MIR4251 MIR4256 MIR4258 MIR4269 MIR4282 MIR4314 MIR4328 MIR4426 MIR4429 MIR4472-2 MIR4476 MIR4492
MIR4503 MIR4505 MIR4519 MIR4521 MIR4530 MIR4638 MIR4648 MIR4651 MIR4654 MIR4658 MIR4669 MIR4675 MIR4681 MIR4708 MIR4713 MIR4725 MIR4729 MIR4736 MIR4738 MIR4761 MIR4767 MIR4792 MIR495 MIR543 MIR548AC
MIR548AD MIR548H2 MIR548H4 MIR548O2 MIR550A1 MIR550B1 MIR554 MIR563 MIR623 MIR630 MIR639 MIR759 MIR762 MIRLET7I MISP MLPH MLST8 MMAA MMP15 MOB4 MOGS MORN3 MPHOSPH10 MPHOSPH6 MPP4
MPST MRFAP1 MRI1 MROH2B MROH7 MROH7-TTC4 MROH8 MRPL23-AS1 MRPL32 MRPL34 MRPL36 MRPL40 MRPL44 MRPL46 MRPL48 MRPL51 MRPL57 MRPS11 MRPS27 MRTFB MS4A7 MSH6 MSI2 MSMB MSRB2
MSTO2P MSX2 MT1A MT2A MTARC1 MTCH1 MTCL1 MTERF4 MTF2 MTHFD1L MTMR1 MTMR11 MTMR4 MTNR1A MTO1 MTOR MTR MTRF1L MTRFR MTRNR2L3 MUC20 MUC5B MXRA5 MYB MYC
MYH9 MYL12A MYL12B MYL6B MYLIP MYO1B MYO6 MYORG MYPN MYZAP N4BP2 N4BP3 NAA20 NAA38 NAA80 NAALADL2 NAB2 NACA4P NACC1 NADK2 NADSYN1 NAF1 NAMPT NANP NAPEPLD
NAT10 NAT8B NBN NBR1 NBR2 NCAPD2 NCAPH NCBP2 NCBP3 NCCRP1 NDUFAF1 NDUFAF4 NDUFAF5 NDUFB7 NDUFC2 NDUFC2-KCTD14 NDUFS3 NDUFS6 NDUFS7 NEAT1 NEBL NECAB1 NEFH NEK1 NEK2
NEMF NEU1 NEUROG3 NFATC4 NFE2L2 NFKBIA NFX1 NFYB NFYC NHLRC1 NHLRC4 NIF3L1 NIPAL2 NIPSNAP1 NKAP NKIRAS1 NKTR NMBR NMD3 NME1 NME1-NME2 NMNAT1 NMRAL1 NMRK1 NOB1
NOCT NOL4 NOL4L NOL8 NOP14 NOP14-AS1 NOXRED1 NPC2 NPLOC4 NPM1 NPNT NQO1 NR0B2 NR1D1 NR1H3 NR2F2 NRAD1 NRCAM NRP1 NSMAF NSMCE3 NSRP1 NSUN6 NT5DC3 NUBPL
NUCB2 NUDT15 NUDT16L2P NUDT17 NUDT3 NUDT9 NUF2 NUP153 NUP155 NUP37 NVL NWD1 NXNL2 NXPE3 OBSL1 ODAM ODR4 OLMALINC OLR1 OPA1 OPRM1 OR13J1 OR2AT4 OR4D1 OR6C68
OR8S1 ORAI3 OSBP OSBPL6 OSER1 OSGEP OSGIN2 OSMR OSTF1 OTOP3 OTUB2 OTUD7B OTULIN OTULINL OVOL1 OVOL2 OXA1L OXLD1 P2RX7 PA2G4 PA2G4P4 PAAF1 PABPC1 PABPC4L PADI1
PADI3 PAFAH1B3 PAK2 PALS1 PARD3B PARD6B PARP2 PARP4 PARPBP PART1 PASK PATJ PAWR PAX9 PAXBP1 PBRM1 PBX1 PCBP1 PCBP1-AS1 PCBP2 PCDH17 PCDHA13 PCDHAC1 PCDHGA9 PCF11
PCGF1 PCK2 PCLO PCM1 PCMT1 PCNX4 PCYT2 PDCD2 PDCD6 PDCD6IP PDCL3 PDE3B PDE4D PDE8A PDS5A PDZD2 PDZD7 PDZK1 PERP PEX13 PEX3 PEX39 PEX7 PFDN1 PFKFB1
PFKM PGAM5 PGD PGGT1B PHACTR1 PHC1 PHF1 PHF13 PHF2 PHF6 PHLDA1 PHOSPHO2 PHOSPHO2-KLHL23 PHPT1 PI4KA PIGA PIGC PIGP PIK3C2G PIK3CA PIK3CB PIK3R1 PIK3R2 PIK3R3 PIKFYVE
PIWIL3 PKD1 PKD2L2 PKIA PKIG PKM PKP1 PKP2 PKP4 PLA2G15 PLA2G4B PLA2G4F PLA2G6 PLA2G7 PLA2R1 PLAC1 PLAC8 PLAU PLD1 PLD6 PLEKHB2 PLEKHF2 PLEKHG7 PLEKHJ1 PLIN5
PLK3 PLOD2 PLPP2 PLPP4 PLS1 PLXDC1 PMAIP1 PMF1 PMF1-BGLAP PNLIPRP1 PNN PNPLA6 PNRC1 PODNL1 POFUT3 POGK POGZ POLA1 POLDIP3 POLE3 POLG POLR1C POLR2A POLR2L POLR3B
POLR3C POLR3E POP1 POR POU2F3 PP14571 PPA1 PPARD PPEF1 PPIL3 PPM1H PPP1CB PPP1R12B PPP1R15A PPP1R3C PPP1R7 PPP2R5E PPP4R3A PPP6R1 PRDM4 PRELP PREPL PRH1-PRR4 PRKAA1 PRKAB1
PRKAB2 PRKAR1B PRKCE PRKCI PRKRIP1 PRLR PROSER2 PRPF38B PRPF40A PRPS1 PRR15 PRR15L PRR18 PRR19 PRRC1 PRRT3 PRSS22 PRSS23 PRSS27 PRSS41 PRUNE1 PSAP PSMA1 PSMA2 PSMC4
PSMC6 PSMD5 PSMD7 PSMD9 PSME4 PSMG1 PSPC1 PTBP3 PTCD2 PTDSS2 PTEN PTGR1 PTGR2 PTH1R PTK6 PTOV1 PTP4A2 PTPN14 PTPN21 PTPN4 PTPRB PTPRE PTPRG PTPRH PTPRQ
PTTG1 PUDP PUS10 PXMP4 PYGO2 PYROXD2 QPCT QPCTL QPRT QTGAL RAB11FIP3 RAB20 RAB24 RAB25 RAB26 RAB27B RAB2B RAB39A RAB9B RABEPK RAD18 RAD23A RAD23B RAD51C RAD9B
RAET1L RALGAPB RALYL RANBP2 RANBP9 RAP2B RARA RARG RARRES1 RASAL1 RASEF RASSF3 RAVER1 RBBP4 RBBP7 RBBP8NL RBFOX3 RBL1 RBL2 RBM15 RBM27 RBM39 RBM45 RBM47 RBM8A
RBPJ RCAN3 RCAN3AS RCOR1 RCOR3 RCSD1 RDH16 RDX RECQL REPS1 RESF1 REV3L REXO4 RFC1 RFC3 RFESD RFX3 RFXANK RGL3 RGPD5 RGPD8 RGS16 RGS20 RGS22 RGS5
RHBDD1 RHBDD2 RHBDD3 RHBG RHCG RHOBTB1 RHOBTB2 RHOBTB3 RHOD RIDA RIF1 RIN2 RIPK2 RITA1 RMDN3 RMI1 RMND1 RMND5B RNASE4 RNASEH1 RND3 RNF128 RNF144B RNF145 RNF168
RNF19A RNF207 RNF216P1 RNF223 RNF224 RNF34 RNF39 RNF43 RNF7 RNFT2 RNU11 RNU12 RNU4ATAC RO60 ROPN1B RORC RPH3AL RPL10A RPL15 RPL18 RPL23AP32 RPL24 RPL26 RPL3 RPL32P3
RPL35 RPL37 RPL41 RPL7A RPN2 RPPH1 RPS11 RPS13 RPS15 RPS19 RPS27A RPS27L RPS3A RPS4X RPS6 RPS6KA3 RPS7 RPSA RPSAP52 RPTOR RRAGA RRBP1 RSRC1 RSRP1 RTL10
RTL9 S100A1 S100A10 S100A11 S100A12 SACK1A SAE1 SALL4 SAMD4A SARM1 SASH1 SAT2 SAV1 SAXO2 SAYSD1 SBK2 SBSPON SC5D SCAF11 SCAF8 SCAMP1 SCAND1 SCARNA2 SCARNA27 SCARNA6
SCFD1 SCFD2 SCGB2B3P SCMH1 SCRIB SCUBE2 SCYL3 SDC2 SDC4 SDCBP SDE2 SDF2L1 SDR16C5 SDR39U1 SEC22B SEC22C SECISBP2 SELENOH SELENOP SEMA3B SEMA3C SEMA3E SEMA6A SENP1 SENP6
SEPSECS SEPTIN12 SEPTIN7 SEPTIN8 SEPTIN9 SERHL SERPINA1 SERPINA3 SERPINB1 SERTAD4 SERTAD4-AS1 SETD1A SETD5 SF3A1 SF3A2 SF3B4 SFT2D3 SFXN3 SGCA SGK3 SGMS1 SGMS2 SGPL1 SGPP1 SH2B1
SH2D1B SH2D4A SH3GL3 SH3GLB2 SH3RF2 SH3YL1 SHARPIN SHB SHC1 SHC3 SHCBP1L SHISA9 SHLD2 SHPK SHPRH SHQ1 SHTN1 SIAH2 SIGLEC5 SIGLECL1 SIK1 SIL1 SIN3B SINHCAF SIRAL2
SIRT4 SIRT6 SIX1 SIX5 SKA3 SKIC3 SKIL SLC12A2 SLC13A2 SLC16A5 SLC16A6 SLC19A2 SLC1A5 SLC20A1 SLC22A4 SLC22A5 SLC23A2 SLC25A13 SLC25A16 SLC25A21 SLC25A23 SLC25A24 SLC25A26 SLC25A28 SLC25A29
SLC25A3 SLC25A30 SLC25A36 SLC25A40 SLC25A45 SLC27A4 SLC29A2 SLC2A13 SLC30A4 SLC33A2 SLC35B3 SLC35D1 SLC35E2A SLC37A3 SLC38A1 SLC38A2 SLC39A10 SLC39A6 SLC44A1 SLC45A4 SLC50A1 SLC52A3 SLC5A11 SLC60A2 SLC71A1
SLC75A1 SLC7A5 SLC7A6 SLEAR SLED1 SLF1 SLFN11 SLIRP-OT1 SLITRK6 SMAD1 SMAD3 SMAD5 SMAD5-AS1 SMAGP SMARCA1 SMARCA5 SMARCAL1 SMARCD2 SMC5 SMG5 SMG7 SMG7-AS1 SMIM14 SMIM15 SMPD1
SMPDL3A SMUG1 SMYD1 SNAI3 SNAP29 SNAPC3 SNAR-E SNED1 SNHG11 SNHG29 SNORA11B SNORA13 SNORA17A SNORA17B SNORA50C SNORA57 SNORA6 SNORA67 SNORA71D SNORA71E SNORD104 SNORD114-1 SNORD114-2 SNORD114-3 SNORD114-30
SNORD114-31 SNORD124 SNORD12B SNORD12C SNORD19 SNORD24 SNORD35B SNORD36B SNORD43 SNORD45B SNORD49A SNORD49B SNORD4B SNORD60 SNORD63 SNORD74 SNORD75 SNORD76 SNORD77 SNRNP70 SNRPB2 SNRPC SNRPD1 SNRPD2 SNRPD3
SNRPE SNW1 SNX1 SNX13 SNX14 SNX21 SNX29 SNX3 SOCS2 SOX12 SOX5 SP3 SP5 SPAG4 SPAM1 SPARC SPATA2 SPATA24 SPATA33 SPATA46 SPATS2 SPDYC SPHK2 SPI1 SPMIP10
SPMIP5 SPOPL SPPL2A SPRED1 SPRED2 SPRING1 SPRR2A SPRR3 SPRY4 SPTSSB SQLE SRCAP SRCIN1 SRD5A3 SREBF2 SREK1 SRI SRP54 SRP72 SS18 SSBP1 SSC4D SSH1 SSH3 SSNA1
SSR4P1 ST6GAL1 ST6GALNAC1 STAG1 STARD7 STAT1 STC1 STC2 STK39 STK40 STMP1 STN1 STOM STON2 STRADA STS STX16 STX16-NPEPL1 STX18 STX19 STXBP4 STYXL1 SULT2A1 SULT2B1 SUMF2
SVIL SVIP SYBU SYCN SYDE2 SYF2 SYNGR2 SYNPR SYNRG SYT12 SYT15 SYT8 SYTL2 SYTL5 SYVN1 SZRD1 TAAR2 TAB2 TACSTD2 TADA1 TAF11 TAF1B TAF2 TAF8 TAGLN2
TAL2 TANK TAOK3 TARP TARS1 TARS2 TARS3 TAS2R13 TASP1 TAX1BP1 TBC1D12 TBC1D19 TBC1D4 TBC1D5 TBC1D8 TBL1X TBL1XR1 TBX1 TBX19 TBX3 TBX6 TCAF1 TCEA2 TCF25 TCHHL1
TCIRG1 TDRD12 TDRD5 TDRD7 TDRD9 TEAD1 TEAD4 TEC TECR TEDC1 TEF TEFM TENT5A TENT5C TESMIN TEX14 TFAP2A TFAP2C TFAP4 TFB2M TFF1 TFF3 TFPI TGFB2 TGFBR2
TGIF2 TGIF2-RAB5IF TGS1 THAP1 THAP3 THEM4 THEM6 THOC6 THSD1P1 TICRR TIFA TIGD2 TIMM22 TIPARP TIPARP-AS1 TJP1 TJP2 TKTL2 TLCD1 TLE1 TLN1 TLN2 TLR6 TM4SF4 TMA16
TMBIM4 TMC3 TMC7 TMED10 TMED4 TMEM105 TMEM106B TMEM106C TMEM116 TMEM123 TMEM127 TMEM14B TMEM161B TMEM167A TMEM168 TMEM17 TMEM177 TMEM184A TMEM185B TMEM205 TMEM212 TMEM229A TMEM229B TMEM242 TMEM253
TMEM259 TMEM33 TMEM39A TMEM40 TMEM41A TMEM64 TMEM68 TMEM79 TMEM87A TMOD3 TMPRSS11E TMPRSS11F TMPRSS2 TMPRSS4 TMSB4X TMTC2 TMTC3 TNFAIP8 TNFRSF12A TNFRSF18 TNFRSF1A TNFSF15 TNIP3 TNK2 TNPO2
TNRC18 TNS1 TNS3 TOB1 TOB2 TOGARAM1 TOM1 TOP6BL TOPORS TOR1AIP1 TOX4 TP53BP1 TP53I3 TP53INP1 TP53TG5 TPBG TPD52L1 TPD52L2 TPH2 TPK1 TPM3 TPR TPRG1 TPRKB TRA2B
TRAF3IP2-AS1 TRAF4 TRAF5 TRAPPC14 TRAPPC9 TRIB1 TRIL TRIM25 TRIM34 TRIM37 TRIM41 TRIM45 TRIM5 TRIM62 TRIM9 TRIP10 TRIP12 TRIP4 TRIQK TRPS1 TRPV3 TSC22D2 TSEN34 TSFM TSG101
TSKU TSLIG1 TSLIG3B TSLIG3C TSPAN4 TSPAN5 TSPEAR TSPYL4 TSPYL5 TSSK3 TST TTC13 TTC19 TTC3 TTC31 TTC33 TTC39A TTC5 TTC8 TTC9 TTF2 TTI2 TTR TUBB2B TUBB4B
TUBG2 TUSC2 TUT1 TUT7 TXNDC5 TXNDC9 UACA UBALD2 UBB UBC UBE2B UBE2D1 UBE2D2 UBE2W UBE3D UBL4A UBLCP1 UBP1 UBTF UBXN10 UBXN11 UCA1 UCHL5 UCKL1 UFL1
UFSP1 UGCG UGDH UGT1A6 UGT2B15 UGT2B7 UIMC1 ULK3 UNC13D UNC50 UNK UNKL UPK1A UQCC3 UQCC4 URB1 URB1-DT UROS USF2 USP22 USP25 USP3 USP30 USP31 USP34
USP39 USP49 USP53 USP54 USP9X USPL1 UTP25 UTP3 UVRAG VAMP2 VAMP4 VAMP5 VAT1 VCPKMT VDAC2 VEGFC VEPH1 VEZF1 VIPAS39 VIPR1 VIRMA VPS13C VPS26C VPS28 VPS29
VPS33A VPS33B VPS36 VPS37C VPS37D VPS9D1 VSIG10 VTA1 VTN VWA3A WAC WBP1 WBP2 WBP4 WDFY1 WDPCP WDR11 WDR20 WDR27 WDR33 WDR43 WDR45B WDR53 WDR6 WDR74
WEE1 WFDC13 WNT3 WNT6 WTAP WWC1 WWC2 WWC2-AS2 WWC3 WWOX WWP1 XBP1 XIAP XKR9 XPA XPO1 XRCC4 XTBD1 YAP1 YEATS2 YIPF3 YLPM1 YPEL2 YWHAQ YWHAZ
YY1 YY1AP1 ZBED5 ZBED6 ZBTB1 ZBTB10 ZBTB2 ZBTB25 ZBTB37 ZBTB4 ZBTB42 ZBTB45 ZBTB6 ZBTB7A ZBTB7B ZC3H10 ZC3H13 ZC3H14 ZC3H15 ZC3H4 ZC3H6 ZC3H8 ZCCHC2 ZDHHC18 ZDHHC4
ZDHHC5 ZEB1 ZEB1-AS1 ZFAND1 ZFAND3 ZFAS1 ZFAT ZFP36L1 ZFP36L2 ZFP62 ZFP64 ZFPM1 ZFX ZFYVE28 ZG16 ZG16B ZHX2 ZHX3 ZMPSTE24 ZMYND11 ZNF107 ZNF141 ZNF165 ZNF18 ZNF181
ZNF185 ZNF212 ZNF219 ZNF222 ZNF23 ZNF234 ZNF236 ZNF239 ZNF253 ZNF26 ZNF268 ZNF271P ZNF276 ZNF280D ZNF281 ZNF292 ZNF3 ZNF320 ZNF322 ZNF331 ZNF337 ZNF34 ZNF341 ZNF346 ZNF354A
ZNF395 ZNF407 ZNF410 ZNF414 ZNF419 ZNF420 ZNF433 ZNF439 ZNF44 ZNF444 ZNF45 ZNF48 ZNF485 ZNF486 ZNF507 ZNF518A ZNF526 ZNF552 ZNF568 ZNF579 ZNF581 ZNF621 ZNF641 ZNF669 ZNF670
ZNF670-ZNF695 ZNF702P ZNF703 ZNF736 ZNF737 ZNF750 ZNF76 ZNF766 ZNF773 ZNF775 ZNF778 ZNF785 ZNF792 ZNF793 ZNF821 ZNF823 ZNF829 ZNF843 ZNFX1 ZNHIT2 ZNHIT3 ZNHIT6 ZNRF1 ZSCAN26 ZSCAN30
ZSWIM6 ZSWIM7 ZW10 ZYX
